Organism: Homo sapiens
Source: Probes & Drugs

Targets (16):
- ALDH1A1 (aldehyde dehydrogenase 1 family member A1): biochemical pActivity 4.55
- CASP1 (caspase 1): biochemical pActivity 4.6
- CASP7 (caspase 7): biochemical pActivity 4.6
- CYP3A4 (cytochrome P450 family 3 subfamily A member 4): biochemical pActivity 4.9
- GLA (galactosidase alpha): biochemical pActivity 4.45
- HPGD (15-hydroxyprostaglandin dehydrogenase): biochemical pActivity 4.5
- HSD17B10 (hydroxysteroid 17-beta dehydrogenase 10): biochemical pActivity 4.6
- KDM4E (lysine demethylase 4E): biochemical pActivity 4.55
- MAOA (monoamine oxidase A): biochemical pActivity 6.08; cellular pActivity 6.21
- MAPT (microtubule associated protein tau): biochemical pActivity 4.65
- PGAM1 (phosphoglycerate mutase 1): biochemical pActivity 6.3
- PPO1: biochemical pActivity 5.05
- PPO2: biochemical pActivity 5.05
- PPO3: biochemical pActivity 5.05
- PPO4: biochemical pActivity 5.05
- SMN1 (survival of motor neuron 1, telomeric): biochemical pActivity 4.9

Compound: XANTHONE
